# mitochondrial ribonuclease P complex

Organism: Rattus norvegicus
Source: Gene Ontology annotations
Aspect: cellular component
Evidence codes: IBA biological aspect of ancestor; IEA electronic annotation; ISO sequence orthology; ISS sequence or structural similarity

A ribonuclease P complex located in the mitochondrion of a eukaryotic cell, where it catalyzes the 5' endonucleolytic cleavage of precursor tRNAs to yield mature tRNAs. The subunit composition of mitochondrial ribonuclease P complexes varies between species. The complex contains a single RNA molecule and a single protein molecule in yeast (PMID:12045094), but comprises three proteins and lacks an RNA component in humans.

Genes annotated directly (3):
- Hsd17b10 (hydroxysteroid (17-beta) dehydrogenase 10): part of, ISS; ISO
- Prorp (protein only RNase P catalytic subunit): part of, ISS; IBA; IEA; ISO
- Trmt10c (tRNA methyltransferase 10C, mitochondrial RNase P subunit): part of, IEA; ISO

Identifier: GO:0030678
Synonyms: mitochondrial RNase P complex
Parent terms: is a ribonuclease P complex; is a mitochondrial protein-containing complex
